Set: negative regulation of Wnt signaling pathway (GO:0030178)
Species: Danio rerio
Database: FishEnrichr library GO Biological Process GeneRIF
Set type: genes linked to the term through PubMed papers that mention both

Genes (18):
apc, ccdc136b, ccr7, ctnnb1, dkk1b, dre-mir-19b, eaf1, eaf2, gsk3ba, hipk2, mtor, nkd1, ppardb, ptk7b, rgs2, slc35c1, sox10, wnt8a
